Organism: Homo sapiens
Source: miEAA, miRPathDB GO Biological process mature

microRNAs (4):
hsa-miR-100-5p hsa-miR-193b-3p hsa-miR-210-3p hsa-miR-26a-5p

microRNA set: protein localization to chromatin
